Organism: Mus musculus
Source: miEAA, miRBase Pubmed precursor

microRNAs (60):
mmu-mir-29a, mmu-let-7f-1, mmu-mir-470, mmu-mir-140, mmu-mir-320, mmu-mir-143, mmu-mir-99a, mmu-mir-99b, mmu-let-7e, mmu-mir-92a-1, mmu-mir-127, mmu-mir-34c, mmu-mir-15a, mmu-mir-24-2, mmu-mir-30c-2, mmu-mir-742, mmu-mir-204, mmu-mir-125b-2, mmu-mir-24-1, mmu-mir-379, mmu-mir-107, mmu-let-7g, mmu-mir-152, mmu-mir-30a, mmu-mir-126a,
mmu-mir-125b-1, mmu-let-7d, mmu-mir-181b-1, mmu-mir-322, mmu-let-7i, mmu-mir-92a-2, mmu-mir-181b-2, mmu-mir-130a, mmu-mir-181d, mmu-mir-744, mmu-mir-15b, mmu-let-7a-1, mmu-mir-743a, mmu-let-7c-1, mmu-let-7f-2, mmu-mir-503, mmu-mir-741, mmu-let-7b, mmu-mir-30e, mmu-mir-202, mmu-mir-30c-1, mmu-mir-26b, mmu-mir-191, mmu-mir-465a, mmu-mir-103-2,
mmu-let-7a-2, mmu-mir-30d, mmu-mir-471, mmu-mir-20b, mmu-mir-103-1, mmu-mir-181c, mmu-mir-26a-2, mmu-let-7c-2, mmu-mir-26a-1, mmu-mir-21a

microRNA set: 16766679
